Term: ICD10:H279
Species: Homo sapiens
Database: DISEASES (Jensen lab), knowledge channel; confidence from 1 to 5

Genes annotated directly (2):
- ADAMTSL4 (ADAMTS like 4): confidence 5, MedlinePlus
- FBN1 (fibrillin 1): confidence 5, MedlinePlus

Genes annotated directly: confidence 4, UniProtKB-KW (99):
SRD5A3, NHS, CRYBA2, GJA1, SLC33A1, SIPA1L3, IARS2, DKC1, MED27, RAB3GAP1, WFS1, CRYBA1, KCNA4, SIX6, VCAN, NOP10, CTDP1, CRYBB1, ARL2, PITX3, OPA3, GALT, FTL, LOC102724652, LEMD2,
GFER, DMPK, CRYGB, PSMC3, MSMO1, ABHD12, FYCO1, EBP, PISD, CLPB, ERCC2, CRYAB, CRYBB2, TKFC, COL2A1, ABHD5, VIM, CYP27A1, GJA3, UNC45B, GJA8, SMG8, SLC2A1, PANK4, AGPS,
PIK3C2A, CRYGC, CRYBB3, HSF4, SLC16A12, RECQL4, VSX2, KCNJ13, TDRD7, GALK1, MIP, GCNT2, HYCC1, LSS, MVK, CRYGS, FAR1, BFSP1, ERCC6, EPHA2, LIM2, CRYBA4, DNMBP, PEX7, BFSP2,
CRYAA, OCRL, CRYGD, RAB3GAP2, FOXE3, MT-CYB, INPP5K, ERCC1, RDH11, PHYH, NUP188, MAF, LONP1, TRPM3, GLS, HMX1, CHMP4B, VPS4A, EPG5, COPB1, GNPAT, AGK, COL11A1, MYH9
